Organism: Homo sapiens
Source: Enrichr library Rummagene signatures
Set type: gene sets mined from supplementary tables of open-access papers
Resource: https://rummagene.com/

Labelled up (100):
ABHD5, ADAM17, ADD1, AK4, AK4P3, AP2B1, AR, ARHGAP1, ATXN2, BIRC6, BPTF, BRD8, CAMSAP1, CDK2, CELF1, CHORDC1, CPEB4, DCAF7, DDX17, DENND11, DHODH, DONSON, DUSP8, DYNC1H1, E2F3,
EML4, EPB41, ESR2, FNBP4, FOLH1, FOLH1B, FOXM1, FUS, G3BP1, GNL3L, GSK3B, HMBOX1, HSPA1A, IBTK, INTS8, ITPR1, KDM5A, KLHL28, LARP1, LIMD1, LONRF2, LRCH3, LRRC37A, LRRC37A2, LRRC37A3,
LRRC37B, LYN, MSI2, NSD1, NTM, NUB1, ORC6, PABPC1, PABPC3, PAICS, PDLIM5, PDP1, PLXNA1, PRKAB2, PRLR, PRRC1, RAB6B, RAD23B, RASAL2, RBBP5, RBM39, RECK, SECISBP2, SEL1L, SIKE1,
SLC16A1, SLC7A5, SMG1, TAOK1, TARS1, TGFBRAP1, TIPRL, TMCC1, TMEM70, TPX2, TRIO, TYRO3, U2SURP, UBE2D3, UBE2O, UBFD1, VCAN, VEGFA, WDFY1, WNK1, ZBTB7A, ZMYND8, ZNF148, ZNF281, ZNF395

Gene list: PMC10313934-mmc4.xlsx-CHANDRAN METASTASIS UP-Symbol
Study: PMC10313934
